Organism: Xenopus tropicalis
Source: Alliance of Genome Resources disease annotations
Evidence codes: IEA electronic annotation

Associated genes (1):
- ntrk1 (neurotrophic receptor tyrosine kinase 1): implicated via orthology, IEA based on NTRK1 (Hsa), Ntrk1 (Mmu)

Disease: congenital insensitivity to pain with anhidrosis
A hereditary sensory and autonomic neuropathy characterized by insensitivity to pain and anhidrosis that has material basis in homozygous or compound heterozygous mutation in the NTRK1 gene on chromosome 1q23.
Identifier: DOID:0070146
Synonyms: CIPA; congenital pain insensitivity with anhidrosis; congenital sensory neuropathy with anhidrosis; familial dysautonomia type II; hereditary sensory and autonomic neuropathy 4; hereditary sensory and autonomic neuropathy IV
Parent terms: is a hereditary sensory and autonomic neuropathy; is a autosomal recessive disease; is a anhidrosis; is a Congenital Pain Insensitivity
